Set: Flagellum
Species: Homo sapiens
Database: Enrichr library Jensen TISSUES
Set type: genes or proteins expressed in a tissue or cell type
Resource: http://tissues.jensenlab.org/

Genes (38):
AK8, AKAP3, AKAP4, ALPP, CABYR, CCDC42, CFAP221, CIMAP1A, CXCL8, DNAJC27, DPY19L2, DRC4, DRC9, ENO4, GAPDHS, HAP1, MARCHF10, MEIG1, MICAL2, NFYB, NSUN7, ODF2, PCDHA3, PPP1R11, SMOX,
SPAG6, SPEF1, SPEF2, SPI1, SPMIP9, TEKT2, TEKT4, TEKT5, TEX44, TLR5, TPGS1, TSKS, TSSK2
